# PMC11174683__F3

Organism: Homo sapiens
Source: Harmonizome dataset PFOCR Pathway Figure Associations 2024
Set type: pathway
Association: protein-pathway associations extracted from figures in published literature
Measurement: association by literature curation

Mechanistic map of signaling pathways associated with NPs for liver cancer treatment (Pathway Figure Optical Character Recognition, )

Genes (14):
- MST1 (macrophage stimulating 1)
- CDH1 (cadherin 1)
- CCND1 (cyclin D1)
- GBP3 (guanylate binding protein 3)
- JAK2 (Janus kinase 2)
- STAT3 (signal transducer and activator of transcription 3)
- CTNNB1 (catenin beta 1)
- ETV5 (ETS variant transcription factor 5)
- PCNA (proliferating cell nuclear antigen)
- MTOR (mechanistic target of rapamycin kinase)
- AXIN2 (axin 2)
- SHH (sonic hedgehog signaling molecule)
- BAX (BCL2 associated X, apoptosis regulator)
- CD44 (CD44 molecule (IN blood group))

Study: PMC11174683
Link: https://pfocr.wikipathways.org/figures/PMC11174683__F3.html
